Organism: Homo sapiens
Source: Probes & Drugs

Targets (4):
- OPRD1 (opioid receptor delta 1): antagonist
- OPRK1 (opioid receptor kappa 1): antagonist; biochemical pActivity 9.65
- OPRL1 (opioid related nociceptin receptor 1): agonist
- OPRM1 (opioid receptor mu 1): partial agonist; biochemical pActivity 8.8

Compound: buprenorphine
